histone H3K9 acetyltransferase activity
Macaca mulatta, Gene Ontology annotations

Catalysis of the reaction: acetyl-CoA + histone H3 L-lysine (position 9) = CoA + histone H3 N6-acetyl-L-lysine (position 9).

Identifier: GO:0043992
Synonyms: histone acetylase activity (H3-K9 specific); histone acetyltransferase activity (H3-K9 specific); histone H3-K9 acetyltransferase activity; histone lysine N-acetyltransferase activity (H3-K9 specific)
Parent terms: is a histone H3 acetyltransferase activity
Aspect: molecular function
Evidence codes: IEA electronic annotation

Genes annotated directly (2):
- KAT2A (lysine acetyltransferase 2A): enables, IEA
- KAT2B (lysine acetyltransferase 2B): enables, IEA
